# visceral heterotaxy 12

Organism: Xenopus tropicalis
Source: Alliance of Genome Resources disease annotations
Evidence codes: IEA electronic annotation

A visceral heterotaxy that is characterized by defects in the asymmetric positioning of visceral organs across the left-right axis, known as laterality defects and that has material basis in homozygous or compound heterozygous mutation in the CIROP gene on chromosome 14q11.

Associated genes (1):
- cirop (ciliated left-right organizer metallopeptidase): implicated via orthology, IEA based on CIROP (Hsa)

Identifier: DOID:0051026
Synonyms: HTX12; Visceral Heterotaxy 12, Autosomal
Parent terms: is a autosomal recessive disease; is a Visceroatrial Heterotaxy, Autosomal Recessive
